# ZNF81 (zinc finger protein 81)

Organism: Homo sapiens
Source: ChEA3, GTEx co-expression library
Content: the 300 genes whose expression follows the factor's most closely across GTEx samples

Co-expressed genes (300):
GNL3L, ZNF417, ZNF808, SMCR8, ZNF619, SLC7A6OS, ZNF852, ZNF701, RNF169, SMG1P5, ZNF224, ZNF234, NME6, RNF111, TIRAP, EBLN2, TMPPE, ZNF654, ZNF397, TMEM219, SCAF11, WASHC2C, UBE4A, ZNF805, AP4E1,
SLC30A6, ZNF155, SPTY2D1, ZNF526, ZNF557, ZNF284, TRIM56, TTN-AS1, VTI1A, GTF2H2C, SMNDC1, ZNF699, SLC71A3P, ZNF283, MAVS, ZNF674, CWC22, ALKBH1, STAG1, SMG1P3, DCLRE1C, KIN, FBXO38, TRAF6, NR2C2,
SCYL3, GMEB1, PGGT1B, PRPF18, ABHD13, SERPINE3, ZNF45, DDX6, ZNF586, CXorf38, ZNF383, ALG11, NIN, PLEKHM3, ARL17A, PATL1, ZNF611, TMEM9, ZNF623, KLHL28, ZNF845, HUS1, TNPO3, RIC1, LNPEP,
ZNF264, TEFM, LRRC57, SNRNP48, METTL25, ZSCAN22, PMS2P3, SLC35E2A, NCOA3, RAF1, PHC3, CDC26, TRPM7, VRK2, MED17, ASB7, OXSR1, TET2, RBBP5, IGF2R, ZNF669, ATF1, CST3, UBR2, SMG1P1,
AFG2B, SLC60A2, ZNF490, INE1, MED1, CD58, CHUK, INTS4, ZNF79, MTX3, NKAP, NSMAF, USP10, POLG, NPAT, MTFMT, TMLHE, ZNF480, TGS1, CASP8AP2, NHLRC2, ENTPD1-AS1, ARSG, LHX4, DDX59,
ZNF230, C6orf47, LYSMD3, FSAF1, NRDE2, NUTM2B-AS1, PRICKLE3, SERP2, ZBTB34, ISY1, GNL1, ZNF765, ZNF718, MYNN, NT5C3B, TCEA2, ATAD2B, PRMT5, CHCHD6, CYREN, NME5, ZFYVE26, BLOC1S5, GIT1, ALG10B,
FBXO48, MKLN1, FPGT, APBA3, ZNF17, MED6, SHQ1, INTS12, ZNF322, IQCK, ERI3, TYW2, CCDC32, LINS1, ALG12, YTHDF3, ZNF407, ZNF134, SOCS4, CFAP36, EPG5, ASRGL1, TDG, KBTBD4, ZNF791,
HELB, AASDH, ZBTB24, FAM156B, RBM12B, GABRR2, ZNF225, ABCB7, MCMBP, TYW5, CALM2, GLUD1P3, RSBN1, CFLAR-AS1, ZNF773, ALG6, AP4B1-AS1, IRF2, GDAP2, NIPBL, PSMD6-AS2, KLHDC3, EMSY, RAMAC, KLHDC9,
SLC15A4, CDKAL1, ZNF317, NFKB1, ZNF564, NOM1, SRSF10, PDXK, PIN1, NOP14, EXOC8, PIAS1, MAP3K2, UTP14A, ZNF597, WDR4, OCLM, ZBTB6, PUS10, BCDIN3D, CDC73, AGO2, SNAP23, FBXO22, ZNF70,
PTPA, DHX8, POGLUT1, MRE11, SMG1P6, ZNF84, SLFN12, GABPB1, TTI2, CCDC92, PCYT1A, SIKE1, TAF8, RBM15, ZSCAN20, METTL4, CCDC174, ZNF428, SMG1, PALM, SHPRH, RND2, TIGAR, ZCCHC4, IPMK,
BSCL2, HDAC11, ERCC6, MAPK14, HABP4, ASB16-AS1, DGCR11, MED20, ATP7A, COPRS, CLP1, MEMO1, NUP153, VPS26C, SCARNA12, EXO5, PTAR1, ZNF143, KRR1, ERICH3, ISLR2, EPB41L1, NSUN3, ADORA1, DISP3,
STX17, RGP1, ERICH1, WASF1, RNASEL, COX6A1, ZBTB2, CSMD1, MAPK10, DDX46, ZNF799, CFAP90, ZNF227, MPPE1, AP5B1, TRIM38, MR1, PHF20L1, ABHD8, ZNF550, TCP11L2, IQCE, DPP9-AS1, ADAM17, REL
